Organism: Homo sapiens
Source: Enrichr library Rummagene signatures
Set type: gene sets mined from supplementary tables of open-access papers
Resource: https://rummagene.com/

Labelled down (443):
IL12B, ITGB6, CCT8L1P, PDS5B, KALRN, MYOM1, KBTBD12, FHL2, COX6A2, TRIM7, AAMDC, SAMD4A, ZNF711, CYSLTR1, ATP8B1, GYPC, MSTN, AQP4, SHISA4, TRPV3, OPCML, SLC6A1, NRAP, LMCD1, KREMEN1,
ABCC6, PCGF5, TMEM119, PLXDC1, ZNF469, LRP1B, ASB15, ADGRD1, MPP7, FYCO1, CCT8L2, TICAM2, RCSD1, PRKCQ, GASK1B, ACOT11, SMCO1, PAQR9, P2RY1, MSI2, BTG2, PPM1J, SHMT1, PDZRN3, FNDC5,
LRTOMT, UBE2D1, PIK3C2B, LDB3, TRAK1, RASL10B, CAMTA1, DLK1, PFKFB4, IRS1, BCL2, SFRP4, TIGD3, MGST3, GAS2, CLASP2, DKK2, FBXO40, ATP8A1, PER3, PALM2AKAP2, CTAGE6, LMO1, CACNA1S, GATM,
ADGRB3, OLFML2B, NREP, MYH7B, TENM2, PLCB1, LGR5, EEF1G, GAB1, TLE1, MASP1, PTPN3, AFF3, AOPEP, ADAMTSL4, PATJ, FANCF, SULF1, ARHGAP24, PGAM2, TPSAB1, KLHDC3, SHISA2, RYR3, PREPL,
SCUBE2, CLEC3B, MYOM2, RET, CHRDL1, PDGFD, MAGI1, HSPB2, TFRC, RXRG, CAV3, DOK5, TECRL, MPPED2, NEDD1, MUSTN1, FILIP1L, MLF1, FRY, TCF3, GRK5, ANGPT1, WDR62, AAR2, PLN,
SNAI3, SBK1, THSD4, MBOAT1, KITLG, MBD2, PBRM1, DNASE2B, BUB1B-PAK6, ADCY1, MFAP4, PRDM5, COL3A1, DYRK1B, CTAGE1, NOS1, CTAGE9, FBXO3, ESRRG, LRRC3B, COL12A1, HBEGF, CIART, MDFIC, SLC25A34,
EPHA10, CLGN, ACSL6, CA14, KRT33A, PVALB, CTAGE4, TNNI1, NR3C2, USP54, DHRS7C, PFKFB1, PDP1, HDAC5, PPP1R3A, CAT, NFIB, DDAH1, COL1A1, MICAL2, PSMD6, TBC1D7, TAL2, CD24, RAMP2,
DNAJC16, LRRC39, CTXN3, SEMA6D, FRMD6, HDAC9, N4BP2L2, ESR1, TET1, HIPK3, SGCB, HMCN2, DIP2C, LDAF1, TPSB2, IFIT1B, ARG2, TMEM108, MIB1, CD36, MYL6B, OLFML1, MAN1C1, KMT2A, HCN1,
CD38, TPM3, RSPO3, PDLIM2, MYL4, SEC16B, BLTP1, PLAAT1, CTAGE15, FLRT3, TSPAN2, DAPK2, IL17D, SPACA4, DLG1, MYLIP, DPT, NDUFC1, NIPSNAP3B, TOB1, NMNAT3, AGL, SLC38A3, ASB11, KIF6,
COL15A1, HDGFL3, CRISP2, PTGDS, WNT5A, UNC13C, SLC18B1, CHEK1, APBB2, CDH13, FRAS1, PCYOX1, CSRP3, LUM, RNF144A, TM6SF1, ITIH5, MYL3, KLF12, DIXDC1, EFR3B, MYOT, OTUD1, PPM1K, MYOZ3,
CREB5, RERG, TMEM163, PEBP4, MARCKS, KCNT2, PKIA, PLXNC1, CYP39A1, CAPN6, PPP1R16A, EXOC6, SCN7A, MAF, DNAJB4, PIAS2, PENK, MIA2, MYOZ2, UPK3A, ATP2B2, RGS3, HTR7, HECW2, RECQL4,
OXNAD1, AGMAT, MN1, NTF4, EPB41L2, HSPA2, SCRG1, MLIP, ACTN3, SDC3, ENTPD3, PHTF2, ANKH, CAPN3, DTNA, INMT, ENAM, SLC45A3, SLC16A1, KCNB2, COL5A1, CCDC80, FNDC1, SCN2B, ASPN,
GNB5, TYRP1, PPP1R1C, PDLIM5, SGCG, THPO, SGSM2, LRRC20, PDE4DIP, CDCA7L, USP2, ENDOD1, CDNF, APOBEC2, MAP3K7CL, LSMEM2, DBP, CEP295, MACROD2, ASB4, ZKSCAN8, SNX20, GPT2, RCAN2, RBFOX2,
ARX, FBN1, EYA1, MYH8, EML1, SEC14L5, BHLHE41, RNF150, CDKN2C, ARHGAP18, FZD7, SLC12A2, PTPRR, NEK10, RWDD3, CLCN1, JAK2, LMOD1, TTC3, FN1, STRN3, SCML4, ADAM19, XPO4, FPR3,
SLC25A30, LGI1, ATP1B4, PPP2R3A, AMPD1, RBM33, RAVER2, GOLGA7, RASGRP3, AMACR, E2F8, TMEM266, KCNN2, CEP85, KCNS3, CNNM4, HERC1, ALDH1A2, HADH, RHOBTB2, RASL12, GALNT12, CASP2, ACTN2, SERPINE2,
PRSS23, GTF3C2, SLC25A12, ATXN1, TRIM40, MEF2C, COL1A2, PAK6, DENND1B, FPR2, CA3, VSNL1, PLCL1, ABRA, SLC25A40, SACK1B, NIPSNAP3A, RHOBTB1, REEP1, MFAP5, AIG1, CTNNA3, C1QTNF3, MYH4, FGL2,
PRICKLE1, SPX, PAPPA, TMEM52, SLC27A5, ANK1, GLIPR2, CYP2J2, RNF24, TMEM182, APLN, CTAGE8, SEZ6, EXTL1, B3GALNT2, TOMT, ASAH1, DAAM1, TNFRSF19, OMD, GOT1, TXLNB, RAB10, CX3CR1, SLMAP,
FBP2, IBSP, SLC25A36, CFAP58, CASQ1, LDLRAD4, IFIT1, ITGB1BP2, PDE5A, PRR16, MAP6D1, SMTNL1, LGALS1, CXCL12, ASPA, ABCB4, LAPTM4B, DBI

Set: PMC2579334-pone.0003686.s006.xls-mas5 down-Unnamed 8
Study: PMC2579334
